USP12 (Homo sapiens): relations recorded in MSigDB transcription factor motif sets

USP12 has its expression controlled by ESR1; HNF4A; JUN; NR2F2; PAX4; PPARA; RFX1; TP53.